Relations of Homo sapiens PAX3 in MSigDB transcription factor motif sets, through Pathway Commons

PAX3 controls expression of ACVR2A; ADAM10; AFF4; AGAP2; AKIRIN1; ALKBH5; ANKHD1; ANKHD1-EIF4EBP3; ANKMY2; ANKS1A; AP1S1; AP2B1; ARFGEF1; BARHL1; BAZ1A; BCL11A; BCL11B; BHLHE40; BMI1; BRAF; BTBD3; BZW2; C1orf43; CACNA1G; CADM1.
PAX3 controls expression of CANX; CASK; CBX6; CBX8; CDC14B; CDKN1A; CHGB; CLPTM1; CMTR1; CNNM2; CRY1; CTCF; CUL5; CYB5D2; DBF4; DCAF11; DHX36; DKK2; DLL1; DNAJC27; DTL; DYNLL1; E4F1; EDEM1; EGR1.
PAX3 controls expression of EGR2; EGR3; EGR4; EHD4; EIF4E; EIF5A; ELAVL2; ELK1; ELOVL5; EMSY; EN2; EPC1; EVA1C; FAM162A; FAM217B; FBLN5; FBXO11; FEZF2; FGF10; FOXD3; GEM; GGA1; GIGYF2; GJD2; GK.
PAX3 controls expression of GLYR1; GNAS; GNL3; GTF2H1; GYG1; HABP4; HIVEP1; HMGN1; HMOX2; HNRNPD; HOXA9; HOXC10; HOXC4; HOXC6; HPS5; IGSF1; IKBKB; IL24; INHA; INTS9; IPO7; IRX6; JOSD2; JUNB; KAT5.
PAX3 controls expression of KCNE4; KLF14; KLF2; KTN1; L3MBTL2; LAG3; LRP8; LRRC59; LTBP1; LYPD1; MAB21L1; MAP1A; MASTL; MFSD5; MINK1; MIR22HG; MITF [PMID 10942418, 10982026, 18281284, 18786412, 19403660, 19995375 and 7 more]; MRPS18B; MRRF; MTHFD1L; MYH2; NAB2; NDEL1; NDUFB2; NECTIN1.
PAX3 controls expression of NEUROD2; NKX2-3; NMRAL1; NNT; NOL4; NOL4L; NOTCH2; NOTCH2NLA; NPAS2; NR4A1; NRK; NUBPL; ONECUT2; PAK2; PAMR1; PBRM1; PCNP; PDP1; PDPR; PDXDC1; PDZD7; PELI3; PEPD; PEX11G; PHACTR3.
PAX3 controls expression of PHLPP1; PIAS4; PITX2; PLCXD2; PLEC; PLEKHH3; PLK2; PLPBP; PNRC1; POLB; PPP1R10; PPP1R3D; PPP2R1A; PPT2; PRDM12; PRRC2A; PTMA; PTPN23; PURA; RAB7A; RAD51C; RAD9A; RANBP6; RASD1; RBBP8.
PAX3 controls expression of RBM18; RELB; RFT1; RNF146; RNF212; RPL27A; RPS8; RTF1; RTL9; SEMA3A; SHC3; SKIDA1; SLC18A2; SLC25A3; SLC25A33; SLC25A40; SLC38A2; SLC6A12; SMARCA5; SMARCE1; SOAT1; SOX10; SPINK5; SRSF6; STXBP1.
PAX3 controls expression of SULT4A1; SUPT16H; TAF11; TBX3; TEAD3; TEX14; TMEM165; TMEM86A; TNFAIP8; TRIB1; TRIM8; TSC22D2; TSPYL5; USP8; VPS26A; VPS37B; WDR81; WSB1; XBP1; XPO1; YARS1; YJU2B; YME1L1; ZBTB20; ZEB2.
PAX3 controls expression of ZFY; ZHX2; ZIC1; ZMYM2; ZMYM4; ZNF362; ZNF521; ZNF711; ZPBP2; ZZEF1; ZZZ3.
PAX3 has its expression controlled by AR; ATF4; CREB1; FOXL1; FOXN1; FOXO4; GATA1; HNF1A; HSF1; IRF1; IRF8; LEF1; LHX3; MEF2A; MEIS1; NF1; NR3C1; ONECUT1; PAX2; PBX1; PTF1A; SMAD3; SOX9; SREBF1; TBP.
PAX3 has its expression controlled by TCF3; TCF4; TLX2; VSX1; ZEB1.